CAL-85-1
Homo sapiens, Harmonizome dataset COSMIC Cell Line Gene CNV Profiles

disease: adenocarcinoma, breast (Cell Line Ontology, CLO_0002190)

Set type: cell line
Association: gene-cell line associations by copy number variation of gene across cell lines
Measurement: copy number variation by microarray

High copy number (619):
OR4K14, HBS1L, OR11G2, CIDEA, MIR3662, OR4K13, ALDH8A1, OR4K15, TUBB6, APEX1, RNASE10, CCNB1IP1, EDDM3B, EDDM3A, RPPH1, OSGEP, OR6S1, PNP, KLHL33, RNASE4, ZNF219, OR11H6, OR11H4, RNASE11, BPIFB1,
RNASE12, OR4K17, PARP2, PSMG2, SPIRE1, OR5AU1, OR4N5, AHI1-DT, TTC5, PIP4P1, OR4L1, PTPN2, PRELID3A, AFG3L2, RNASE9, CEP76, RNASE6, SNORD126, TEP1, TMEM253, ANG, RNASE1, AHI1, CEP192, METTL17,
RNASE13, SEH1L, RNASE8, NDRG2, LDLRAD4-AS1, CDK5RAP1, RNASE7, TPPP2, LDLRAD4, ARHGEF40, MYB, SLC39A2, SDHAP1, LOC220729, WDR53, MELTF-AS1, SLC2A3, FBXO45, ANKRD18DP, NANOGP1, LMLN, MIR922, RPL35A, FYTTD1, RUBCN,
TNK2, DLG1, DLG1-AS1, LRCH3, DRC9, MELTF, MIR4797, SNTA1, BDH1, RNF168, LINC00885, FAM43A, LINC00887, PPP1R2, ACAP2, MUC20, PCYT1A, MIR5692C1, SLC2A14, GP5, SENP5, TFRC, SLC51A, CEP19, NCBP2,
MUC4, LSG1, E2F1, ATP13A3, MISO1, DYNLT2B, TM4SF19-DYNLT2B, ZDHHC19, PIGX, PIGZ, TM4SF19, LRRC15, ACTL10, C20orf144, NECAB3, NCBP2AS2, CPN2, PAK2, UBXN7, ADIPOQ-AS1, PXMP4, KCNAB1-AS2, RPL39L, GMPS, XXYLT1,
XXYLT1-AS2, ZNF341, CBFA2T2, ST6GAL1, ADIPOQ, LOC100507391, ATP13A3-DT, TMEM44-AS1, DGKG, HES1, RARRES1, SLC33A1, TMEM44, SPTSSB, SNORA81, HRG, DNAJB11, TRA2B, AHSG, KCNAB1, SNORA4, KCNAB1-AS1, LXN, LOC253573, NMRAL2P,
RTP4, RTP1, MASP1, PA2G4P4, ETV5, CRYGS, SNORD2, GFM1, FETUB, LOC101243545, TBCCD1, SNORA79, MIR3919, EIF4A2, RFC4, MLF1, TIPARP, LINC00886, SSR3, TIPARP-AS1, PARL, LEKR1, MIR15B, HTR3D, CLCN2,
IFT80, SMC4, TRIM59, ABCC5, RSRC1, IGF2BP2, ABCC5-AS1, LIPH, SCHIP1, PTX3, SENP2, CCNL1, OTOL1, LINC00880, LINC00881, FAM131A, POLR2H, MIR16-2, NMD3, TMEM41A, CHRD, IL12A, C3orf80, SHOX2, MAP6D1,
DPPA2P3, B3GALNT1, IGF2BP2-AS1, THPO, ECE2, MAGEF1, MAP3K13, DVL3, MIR1224, SLC66A1LP, AP2M1, HTR3C, VWA5B2, CAMK2N2, SCARNA7, EIF4G1, HTR3E, EIF2B5, PSMD2, ABCF3, YEATS2, PPM1L, EHHADH-AS1, EHHADH, LOC647323,
ARL14, EPHB3, KLHL24, VEPH1, KPNA4, ALG3, SNORD66, SNHG33, C3orf70, KLHL6, B3GNT5, OPA1-AS1, CTDSP2, OPA1, MIR26A2, NCEH1, VPS8, GHSR, MGC2889, ECT2, MIR3147, AVIL, MCCC1, TSFM, MCF2L2,
ATP13A4, LAMP3, ATP13A5, PLAAT1, TNFSF10, ATP11B, SPATA16, DCUN1D1, LOC650226, ZNF716, DKFZp434L192, RPL22L1, EIF5A2, GUSBP10, NDUFB5, USP13, CLDN11, MRPL47, SLC7A14, NLGN1, ACTL6A, GNB4, SKIL, MFN1, GPR160,
KCNMB3, SLC2A2, ZNF639, LOC100128164, PEX5L, SEC62, TNIK, MIR569, PRKCI, FLJ46066, PHKG1, SUMF2, PHC3, FXR1, DNAJC19, CCDC39, CHCHD2, SAMD7, TTC14, CCT6A, LINC00578, PSPH, SNORA15, NUPR2, ZMAT3,
MRPS17, NIPSNAP2, LRRC34, PIK3CA, KCNMB2, LRRC31, LRRIQ4, ZNF713, TERC, MYNN, SEPTIN14, ACTRT3, SNORA22, SRD5A1, NSUN2, PLEKHG4B, LRRC14B, VOPP1, PDCD6, IRX4, LANCL2, AHRR, EXOC3-AS1, CLPTM1L, MIR4457,
IRX2-DT, NKD2, MIR4635, SDHA, SEC61G, IRX2, UBE2QL1, LOC100506688, SLC12A7, CCDC127, SLC9A3-OT1, MRPL36, SLC6A19, MIR4454, MED10, LINC02145, SLC9A3, MIR4456, EXOC3, NDUFS6, MIR4277, TRIP13, CEP72, TPPP, LOC100996325,
ADAMTS16, EGFR-AS1, SLC6A3, SLC6A18, LPCAT1, CFAP90, LOC728613, SDHAP3, IRX1, TERT, FASTKD3, CMBL, ZDHHC11, ANKRD33B, ROPN1L, ROPN1L-AS1, MARCHF6, DAP, MTRR, CCT5, ATPSCKMT, EGFR, TARS1, DROSHA, C5orf22,
LOC729506, MIR4636, BASP1-AS1, MIR4458, LOC340113, ZNF622, SUB1, RXFP3, NPR3, MARCHF11, RETREG1, PRKAA1, SEMA5A, CARD6, BASP1, TAS2R1, SNORD72, LOC100506548, RPL37, TTC33, SNORD123, MYO10, SLC45A2, AMACR, PLCXD3,
LOC401177, C7, PTGER4, C1QTNF3, MROH2B, RICTOR, SLC1A3, OTULINL, EGFLAM-AS2, MIR4637, EGFLAM-AS4, SPEF2, LOC100130744, NUP155, FYB1, GDNF-AS1, LIFR, DNAH5, ANKH, GDNF, C9, C6, CPLANE1, IL7R, EGFLAM,
DAB2, MIR3650, WDR70, OXCT1, OSMR, TRIO, RIMOC1, CAPSL, NIPBL, FBXO4, LOC646719, RANBP3L, MIR580, UGT3A1, FBXL7, UGT3A2, SKP2, LMBRD2, RAD1, PRLR, BRIX1, RAI14, DNAJC21, TTC23L, AGXT2,
LOC340107, SPIN4, SNORA35, HEPH, MSN, VSIG4, MIR223, EDA2R, SGK1, MIR1264, MIR764, SLC2A12, HTR2C, HMGA1P7, MIR1912, MTMR2, CEP57, FAM76B, KDM4E, KDM4D, ENDOD1, SRSF8, RNASE3, CWC15, SESN3,
RNASE2, RNASE2CP, MAML2, FAM157A, SNORD27, SDHAP2, APOD, MIR570, CCDC50, PYDC2, DMRT3, SMARCA2, DMRT2, GLIS3, GLIS3-AS1, KCNV2, PUM3, VLDLR, MIR101-2, JAK2, UTS2B, GLDC, INSL6, OR11H2, IQCJ,
MFSD1, PTPRD, KANK1, RFX3, DOCK8-AS1, DMRT1, ZNG1A, FOXD4, AK3, RCL1, SLC1A1, CDC37L1, RLN2, SPATA6L, IL33, RLN1, TPD52L3, PLPP6, UHRF2, OSTN, INSL4, KNG1, DOCK8, PDCD1LG2, SNAR-I,
GMNC, CD274, SST, BCL6, RTP2, IQCJ-SCHIP1, LOC100131635, RANBP6, P3H2, TPRG1-AS2, MIR4665, IL1RAP, MIR944, CLDN16, CLDN1, TMEM207, PLGRKT, BRD10, TP63, MLANA, ERMP1, TPRG1, FLJ42393, LPP-AS2, MB21D2,
LPP, SNORA63, FGF12, FNDC3B, ZNF479, PLD1, TMEM212, NAALADL2-AS3, IAPP, PYROXD1, MIR4789, GOLT1B, OR4M1, RECQL, OR4Q3, SLCO1A2, OR4N2, OR4K1, GYS2, OR4K2, OR4K5, LDHB, NAALADL2, SI, SLITRK3,
BCHE, SERPINI2, TBL1XR1, ZBBX, WDR49, SOX2-OT, SERPINI1, GOLIM4, SOX2, KCNJ8, PDCD10, MIR551B, ST8SIA1, ABCC9, CMAS, EGFEM1P, MECOM, ETNK1, C2CD5, MIR920, MIR4278, TENT4A, BRD9, LOC442132, LINC00477,
ADCY2, SOX5, ZFR, MTMR12, MIR4279, ADAMTS12, LOC285692, GOLPH3, PDZD2, CTNND2, LSP1P3, CDH6, PRDM9, CDH10, CDH9, PMCHL1, CDH18, CDH12, GUSBP1

Low copy number (3):
- SCN9A (sodium voltage-gated channel alpha subunit 9)
- SCN1A (sodium voltage-gated channel alpha subunit 1)
- MIR4509-1 (microRNA 4509-1)
